Organism: Homo sapiens
Source: Harmonizome dataset GeneRIF Biological Term Annotations
Set type: biological term
Association: gene-biological term associations from literature-supported statements describing functions of genes
Measurement: association by literature curation

Genes (12):
CHEK2, TP53, CDKN1A, RBBP8, PLK1, BCL2L1, MIR100, KIF20A, PLK4, CIB1, PLK3, SMARCB1

Gene set: polo
